Organism: Mus musculus
Source: miEAA, GO Annotations indirect mature

microRNAs (21):
mmu-miR-1188-5p, mmu-miR-124-3p, mmu-miR-150-5p, mmu-miR-203-3p, mmu-miR-31-5p, mmu-miR-323-5p, mmu-miR-329-3p, mmu-miR-342-3p, mmu-miR-362-3p, mmu-miR-466d-5p, mmu-miR-466h-5p, mmu-miR-466i-3p, mmu-miR-466i-5p, mmu-miR-466j, mmu-miR-466k, mmu-miR-466l-5p, mmu-miR-466m-5p, mmu-miR-466n-5p, mmu-miR-489-3p, mmu-miR-669m-5p, mmu-miR-698-3p

microRNA set: response to molecule of fungal origin (GO:0002238)
